ZNF441 (zinc finger protein 441)
Homo sapiens, ChEA3 tissue library, muscle

Content: genes co-expressed with the factor in samples of this tissue

Co-expressed genes (300):
ZNF280D, ANGEL2, RP11-9J18.1, CARF, SHPRH, RUFY2, KIAA0825, CCDC144BP, ZNF717, CPLANE1, ZNF780A, TPRXL, ICE2, DPH6, BCLAF3, ZNF44, KANSL1L, ZNF546, RP11-1023L17.1, ZNF37A, AC000367.1, GTPBP10, TIGD1, CCDC66, N4BP2L2,
PUS10, LINS1, ZNF233, RP11-386I23.1, FMO5, ZNF780B, PRDM5, RP11-453N18.1, PIK3C3, ZBTB37, ANKAR, ZNF426, BAZ2B, HOOK3, TYW5, THADA, ZNF529, MBD5, EPC1, ZNF844, TMC2, VPS13B, ZNF568, CMSS1, RP11-484L7.2,
SNX13, ZFP14, DLEU1, VPS13C, ZNF528, CCDC171, PHC3, ANKRD36, ZNF283, NFX1, SMAD2, SCAI, ZNF527, MIGA1, ZNF736, ABRAXAS1, NAPG, DNAI4, ZNF225, ZNF573, LRIG2, AP3B2, ZNF224, ZNF782, ERVW-1,
ZNF562, MLANA, ZNF493, TMEM106B, CENPC, AGO3, POU5F2, ZNF264, RP11-15J10.8, ZDHHC21, MCM9, ZNF621, ZNF559, WDR7, ANKRD12, GPALPP1, PIAS2, GABPB2, PTPRQ, SANBR, TRDMT1, HYCC2, POLK, INPP5B, SLC25A16,
ZBTB25, ALPK1, ZNF347, VCPIP1, ZNF776, ZNF773, GK5, FNTA, RP11-568K15.1, PUS7L, ZNF506, GPATCH2L, RP11-124L9.2, ANKLE1, ATG2B, ZNF814, KRABD5, ZNF440, FBXO15, RTTN, ATAD2B, CFAP70, AL354822.1, ZNF791, ADAM32,
MLH3, APLF, PGGT1B, RP11-226E21.4, MFN1, TTC34, ZNF470, RP11-646I6.3, TPH2, ZNF585A, ZNF549, GDAP2, CTD-2554C21.2, CD160, CTD-2026D20.3, HYKK, GS1-124K5.2, FAM47E, TRPM7, BRWD1, ZNF605, ABCC9, AC004076.7, GOLGA2P5, SERPINA10,
CHP2, TEX35, ZNF674, PGBD2, RPS6KA5, CLN5, FBXL20, ZNF557, SPG11, ZNF234, ZNF891, SLC60A2, MAP3K2, CATSPER2, ZNF480, SECISBP2L, RICTOR, DOP1A, RIF1, MDM4, UBN2, PCDHGA6, TOR1AIP2, FERRY3, ZNF268,
PDE12, TBCK, INTS6, CHD9, ZNF200, GLB1L3, TEX9, USP45, AFG2A, LHFPL5, RALGAPA1, ZBTB20, SEPSECS, ARHGEF12, ERCC6L2, AKR1B15, TMEM161B, MYO9A, FRA10AC1, GPLD1, TAS2R30, ATM, NHLRC2, ZNF37BP, HERC2P9,
PDE6A, FAM120C, GVQW1, TAS2R64P, DMXL1, ZNF660, BIRC6, SLC14A2, CA5B, PLEKHD1, HAUS3, ALG11, MKLN1, MTHFD2L, ACSBG1, VPS13A, KLF8, PTH2R, PLEKHA3, ANKRD36C, HEMK2, DDHD1, EFHC1, CFLAR, MTO1,
KIN, SPATA6L, USP34, KATNAL2, USP15, USP8, SZT2, HLA-L, TMEM236, RBM28, DDX53, ZNF577, USP37, ZNF585B, ZNF417, EFCAB5, ZNF510, ZNF451, AKAP9, ERBIN, ICA1L, AC024560.3, C4BPB, RP11-454F8.2, WFDC11,
TRIM4, TSEN2, FYB2, RP11-307A17.2, ZMYM6, CCDC30, C12orf76, THAP6, NOPCHAP1, HCFC2, THUMPD1, CSPG4P12, ELK4, XIAP, ZNF559-ZNF177, MED13, ZNF419, SCG3, SENP6, RPAP2, FNIP1, ALG10B, NPAP1, ZNF383, ZNF471,
LCLAT1, BMS1P1, ZNF490, FCRL5, EFCAB12, KCNB1, ZNF667, TCF23, ZC3H6, ANKRD36B, OLA1P3, MAPKAPK5, FER, NXNL2, NOL9, ATP6V0A2, GOLGA2P11, RP11-124L9.1, CCDC186, ZNF431, SNX29P2, CEP43, SLC38A6, CEP350, B4GALNT2
